Organism: Homo sapiens
Source: Enrichr library Rare Diseases GeneRIF ARCHS4 Predictions
Set type: genes associated with a disease
Resource: https://www.ncbi.nlm.nih.gov/gene/about-generif

Genes (200):
DYNC1LI2, SCAMP5, CNTN1, KIF1A, TMEM178B, GNB1, TRIM2, JPH3, PTPRD, CAMSAP2, PPFIA3, NCDN, KCNJ9, C14orf132, TUBB2B, CTNNA2, RAB6B, SLC12A5, AGAP2, DPYSL3, ABI2, ADAM22, INPP5F, ADAM11, APBB1,
DUSP8, SV2A, APBA1, SCN2A, NEO1, YWHAG, SCRN1, CBLN1, GNAO1, CADM2, ATP2B2, KIF5A, CDK5R1, PDZD4, SMIM13, ZBTB18, PHF24, DLG2, LY6H, DYNC1H1, KLC1, IDS, DOCK3, PGM2L1, FUT9,
KIF1B, VSNL1, SERINC1, ZYG11B, CALM3, MAPK8IP2, ADCY1, BSN, SLC22A17, SCN3B, AKAP6, NCS1, RTN4, PPP3CB, NCAM1, SNAP25, FAIM2, STOX2, GPRASP1, MAPK8IP1, SYN2, CLVS2, SPTAN1, SPAG9, FAM168A,
GDI1, DCLK1, RTN1, DLG4, ADGRB2, STX1B, PPP3R1, PREPL, PNMA2, CSRNP3, PJA2, KCNC1, SYT11, NDFIP1, TMEM59L, MTURN, KIF5C, NRXN1, PTPN5, OLFM1, CAMK2N1, BASP1, RAB3C, CTNND2, LONRF2,
SEZ6L2, QKI, ANK2, NAP1L5, PPP2R2C, PSD3, FAM131B, HECTD4, SNAP91, RP5-1187M17.10, AFF4, RCAN2, GRIN2B, ADGRL1, TMOD2, SHC3, NLGN2, CPLX2, TMEM151B, KCNA2, DYNLL2, RIMS3, SYP, B3GAT1, DNM1,
SLC1A2, ATP2B3, DIRAS1, CLIP3, CHN1, SEPTIN3, OGA, SULT4A1, GRIN2A, EPB41L1, CELF3, KIDINS220, NDRG4, PKIA, KCNQ2, KIF3C, PAFAH1B1, CADM4, SPIN1, NSG2, AGAP1, ARHGAP21, CAMK2A, BRSK1, ATP1A3,
ENO2, ATP9A, ENC1, MAPRE3, LMTK3, NMNAT2, SYT1, CACNG7, PRRC2B, DLGAP1, UNC13A, DTNA, APLP1, KALRN, MAP1A, RAB3A, RP3-403A15.5, GABBR1, CLASP2, KIF3A, ARNT2, NAPB, SYN1, RBFOX2, NYAP1,
PIANP, NAP1L2, MAPT, THRA, TSPAN7, RBFOX1, RTN3, CADM3, STXBP1, WDFY3, PNMA8A, CALM1, KCNC2, CRMP1, SV2B, HPCAL4, RUFY3, TPPP, NRXN2, DNAJC6, MAP2, ZFYVE9, CDK5R2, CPEB3, SLC8A2

Gene set: Mental retardation X-linked syndromic 7
